Organism: Mus musculus
Source: Gene Ontology annotations
Aspect: biological process
Evidence codes: IDA direct assay; IEA electronic annotation; IGI genetic interaction; IMP mutant phenotype; ISO sequence orthology; ISS sequence or structural similarity

Genes annotated directly (17):
- Rbm24 (RNA binding motif protein 24): involved in, ISS; IEA; ISO
- Tcf15 (transcription factor 15): involved in, IMP PMID:23395635
- Ptn (pleiotrophin): involved in, IMP PMID:15121180
- Gsk3b (glycogen synthase kinase 3 beta): acts upstream of or within, IMP (positively regulates stem cell differentiation) PMID:22064483
- Mtch2 (mitochondrial carrier 2): involved in, IMP PMID:30510213
- Sp7 (Sp7 transcription factor 7): involved in, ISO
- Nudt21 (nudix hydrolase 21): involved in, IMP PMID:29249356
- Vsir (V-set immunoregulatory receptor): acts upstream of or within, IGI with Mir125a (positively regulates stem cell differentiation) PMID:22751012
- Tacstd2 (tumor-associated calcium signal transducer 2): acts upstream of or within, IDA PMID:23070813
- Crxos (cone-rod homeobox, opposite strand): involved in, IDA PMID:20018908
- Mir100 (microRNA 100): acts upstream of or within, IMP PMID:20439489
- Sirt6 (sirtuin 6): acts upstream of or within, ISO | involved in, IMP PMID:25915124; IMP PMID:29555651; IEA; ISO
- Mir137 (microRNA 137): acts upstream of or within, IMP PMID:20439489
- Pwp1 (PWP1 homolog, endonuclein): acts upstream of or within, IMP PMID:25335925
- Mir34a (microRNA 34a): acts upstream of or within, IMP PMID:20439489
- Nr5a2 (nuclear receptor subfamily 5, group A, member 2): involved in, IMP PMID:27447294
- Hoxb4 (homeobox B4): involved in, IEA; ISO

Further genes annotated to more specific terms (10):
Dhx36, Ltbp3, Tbx5, Foxc1, Sox9, Sox5, Tgfb2, Sox6, Nr6a1, Nkx2-5

GO term: positive regulation of stem cell differentiation
Any process that activates or increases the frequency, rate or extent of stem cell differentiation.
Identifier: GO:2000738
Parent terms: is a positive regulation of cell differentiation; is a regulation of stem cell differentiation
Regulates: positively regulates stem cell differentiation
Child terms with annotated genes: positive regulation of cardioblast differentiation (4); positive regulation of hematopoietic stem cell differentiation (1); positive regulation of mesenchymal stem cell differentiation (5)
